Organism: Rattus norvegicus
Source: Gene Ontology annotations
Aspect: biological process
Evidence codes: IBA biological aspect of ancestor; IEA electronic annotation; ISO sequence orthology; ISS sequence or structural similarity

Genes annotated directly (6):
- Cxadr (CXADR cell adhesion molecule): acts upstream of or within, ISO | involved in, ISS
- Lrrc10 (leucine-rich repeat-containing 10): acts upstream of or within, ISO | involved in, IBA
- Alpk3 (alpha-kinase 3): acts upstream of or within, ISO | involved in, IBA
- Actn2 (actinin alpha 2): involved in, IEA; ISO
- Slc8a1 (solute carrier family 8 member A1): acts upstream of or within, ISO | involved in, ISO
- Asb2 (ankyrin repeat and SOCS box-containing 2): involved in, ISS; ISO

Genes annotated directly: acts upstream of or within, ISO (19):
- Atg7 (autophagy related 7)
- Cav3 (caveolin 3)
- Ctcf (CCCTC-binding factor)
- Dicer1 (dicer 1 ribonuclease III)
- Hdac2 (histone deacetylase 2)
- Hnrnpu (heterogeneous nuclear ribonucleoprotein U)
- Large1 (LARGE xylosyl- and glucuronyltransferase 1)
- Met (MET proto-oncogene, receptor tyrosine kinase)
- Mir208a (microRNA 208a)
- Mtor (mechanistic target of rapamycin kinase)
- Myh6 (myosin heavy chain 6)
- Myo18b (myosin XVIIIb)
- Naglu (N-acetyl-alpha-glucosaminidase)
- Sgcb (sarcoglycan, beta)
- Sgcd (sarcoglycan, delta)
- Speg (striated muscle enriched protein kinase)
- Vegfa (vascular endothelial growth factor A)
- Xirp1 (xin actin-binding repeat containing 1)
- Zmpste24 (zinc metallopeptidase STE24)

Genes annotated directly: involved in, ISO (7):
Alpk2, Plec, Prickle1, Myh11, Nkx2-5, Ttn, Tcap

Further genes annotated to more specific terms (56):
Actc1, Adprhl1, Adra1a, Adra1b, Agt, Agtr2, Akap13, Ang2, Atg5, Bmp10, Bmpr1a, Camk2d, Ccnb1, Cdk1, Csrp3, Fhl2, Fhod3, Gata4, Gsk3b, Hey2, Isl1, Lmna, Maml1, Map2k4, Meis1,
Mir195, Mir199a2, Mir21, Mir214, Mir23a, Mir23b, Mir24-1, Mir24-2, Myh10, Myl2, Mylk3, Myocd, Nebl, Nkx2-6, Nppa, Nppb, Nrap, Pdgfra, Pdgfrb, Pdlim5, Pitx2, Popdc1, Popdc2, Prkg1, Prox1,
Shox2, Sorbs2, Srf, Tbx18, Tbx3, Tbx5

GO term: cardiac muscle cell development
The process whose specific outcome is the progression of a cardiac muscle cell over time, from its formation to the mature state.
Identifier: GO:0055013
Synonyms: cardiac muscle fiber development; cardiac muscle fibre development; cardiomyocyte cell development; heart muscle cell development
Parent terms: is a striated muscle cell development; is a cardiac cell development; part of cardiac muscle cell differentiation
Child terms with annotated genes: cardiac myofibril assembly (16); atrial cardiac muscle cell development (2); ventricular cardiac muscle cell development (12); cardiac pacemaker cell development (10); cell growth involved in cardiac muscle cell development (26)
